Compounds and their targets, Probes & Drugs
Organism: Homo sapiens

PD182817: CA9 (biochemical pActivity 5.09)
PD183127: CA9 (biochemical pActivity 5.1)
PD182819: CA9 (biochemical pActivity 5.12)
PD182811: CA9 (biochemical pActivity 5.13)
PD180030: CA9 (biochemical pActivity 5.15)
ACESULFAME: CA9 (biochemical pActivity 5.62); TAS2R43 (agonist); TAS2R31 (agonist)
PD217500: CA9 (biochemical pActivity 5.8); CA12 (biochemical pActivity 8.22); CA1 (biochemical pActivity 5.87)
PD219009: CA9 (biochemical pActivity 5.87); CA1 (biochemical pActivity 5.09)
N-(p-Nitrobenzyl)saccharin: CA9 (biochemical pActivity 5.93); CA12 (biochemical pActivity 7.54); CA1 (biochemical pActivity 6.49)
WAY-324496: CA9 (biochemical pActivity 5.97); CA2 (biochemical pActivity 7.29); CA1 (biochemical pActivity 5.09)
PD005640: CA9 (biochemical pActivity 6.12); CA2 (biochemical pActivity 5.82); STS (biochemical pActivity 6.89)
DIBA: CA9 (biochemical pActivity 6.18); CA2 (biochemical pActivity 5.3); CA1 (biochemical pActivity 5.36)
PD218058: CA9 (biochemical pActivity 6.3); CA1 (biochemical pActivity 6.83); CA12 (biochemical pActivity 9.18)
PD217367: CA9 (biochemical pActivity 6.44); CA12 (biochemical pActivity 7.68); CA2 (biochemical pActivity 7.06)
N-Ethylsaccharin: CA9 (biochemical pActivity 6.63); CA12 (biochemical pActivity 7.35)
N-Propyl saccharin: CA9 (biochemical pActivity 6.68); CA12 (biochemical pActivity 7.42)
PD233368: CA9 (biochemical pActivity 6.7); CA2 (cellular pActivity 7.32); CA1 (cellular pActivity 7.44)
PD217265: CA9 (biochemical pActivity 6.71); CA2 (biochemical pActivity 6.76); CA1 (biochemical pActivity 6.42)
PD182191: CA9 (biochemical pActivity 6.76); CA1 (biochemical pActivity 5.53); CA2 (biochemical pActivity 6.91)
PD217526: CA9 (biochemical pActivity 6.77); CA1 (biochemical pActivity 6.49); CA12 (biochemical pActivity 6.38)
N-Acetonylsaccharine: CA9 (biochemical pActivity 6.82); CA2 (biochemical pActivity 7.38); CA12 (biochemical pActivity 6.36)
N-Benzylsaccharin: CA9 (biochemical pActivity 7.05); CA12 (biochemical pActivity 7.73)
PD217189: CA9 (biochemical pActivity 7.13); CA12 (biochemical pActivity 6.59)
PD158651: CA9 (biochemical pActivity 7.14); NTBBF1.1 (biochemical pActivity 7.21)
PD178568: CA9 (biochemical pActivity 7.21); CA2 (biochemical pActivity 6.19)
PD183128: CA9 (biochemical pActivity 7.24); NTBBF1.1 (biochemical pActivity 7.21)
PD218891: CA9 (biochemical pActivity 7.25); CA12 (biochemical pActivity 8.14)
PD183363: CA9 (biochemical pActivity 7.3); NTBBF1.1 (biochemical pActivity 7.42)
PD188512: CA9 (biochemical pActivity 7.49); CA1 (biochemical pActivity 5.87); CA2 (biochemical pActivity 7.08)
PD178091: CA9 (biochemical pActivity 7.62)
PD243781: CA9 (biochemical pActivity 7.63); CA12 (biochemical pActivity 6.35)
PD217365: CA9 (biochemical pActivity 7.66); CA12 (biochemical pActivity 8.37)
PD006413: CA9 (biochemical pActivity 7.85); CA2 (biochemical pActivity 7.68)
ENPP3 Inhibitor: CA9 (biochemical pActivity 8.51); CA2 (biochemical pActivity 6.7); ENPP3 (cellular pActivity 7.27)
PD228657: CA9 (biochemical pActivity 8.51); CA2 (cellular pActivity 7.38); CA1 (cellular pActivity 6.67)
gamma-valerolactone: CA9 (inhibitor; biochemical pActivity 6.04); CA1 (biochemical pActivity 5.33)
ω-conotoxin GVIA: CACNA1B (antagonist; biochemical pActivity 10.4); CACNA1A (antagonist; biochemical pActivity 6.0)
PD-167341: CACNA1B (biochemical pActivity 6.23; cellular pActivity 6.23)
PD-157667: CACNA1B (biochemical pActivity 6.34; cellular pActivity 6.34)
PD-151307: CACNA1B (biochemical pActivity 6.5; cellular pActivity 6.5)
